Disease: large cell neuroendocrine carcinoma
Species: Drosophila melanogaster
Database: Alliance of Genome Resources disease annotations
Description: A lung large cell carcinoma that derives from neuroendocrine cells.
Identifier: DOID:0050872
Parent terms: is a large cell carcinoma; is a lung large cell carcinoma
Evidence codes: IEA electronic annotation

Associated genes (2):
- mnd (minidiscs): marker via orthology, IEA based on SLC7A5 (Hsa)
- JhI-21 (Juvenile hormone Inducible-21): marker via orthology, IEA based on SLC7A5 (Hsa)
